GO term: copper ion transport
Species: Xenopus tropicalis
Database: Gene Ontology annotations
Description: The directed movement of copper (Cu) ions into, out of or within a cell, or between cells, by means of some agent such as a transporter or pore.
Identifier: GO:0006825
Parent terms: is a transition metal ion transport
Child terms with annotated genes: copper ion import (7); copper ion transmembrane transport (4)
Aspect: biological process
Evidence codes: IBA biological aspect of ancestor

Genes annotated directly (1):
- atox1 (antioxidant 1 copper chaperone): involved in, IBA

Further genes annotated to more specific terms (8):
slc31a2, grm2, slc31a1, steap3, atp7b, atp7a, steap4.2, steap4
